CTU2
Homo sapiens, Harmonizome dataset Pathway Commons Protein-Protein Interactions

cytosolic thiouridylase subunit 2 homolog (S. pombe).  (NCBI Entrez Gene Database, 348180)

Link: http://www.ncbi.nlm.nih.gov/gene/348180
Set type: interacting protein
Association: protein-protein associations from low-throughput or high-throughput protein-protein interaction data
Measurement: association by data aggregation

Genes (7):
- CIAO1 (cytosolic iron-sulfur assembly component 1)
- CIAO2B (cytosolic iron-sulfur assembly component 2B)
- CTU1 (cytosolic thiouridylase subunit 1)
- HSPA1B (heat shock protein family A (Hsp70) member 1B)
- MMS19 (MMS19 cytosolic iron-sulfur assembly component)
- UBC (ubiquitin C)
- URM1 (ubiquitin related modifier 1)
